# autosomal recessive dyskeratosis congenita 5

Organism: Danio rerio
Source: Alliance of Genome Resources disease annotations
Evidence codes: IEA electronic annotation

A dyskeratosis congenita that has material basis in an autosomal recessive mutation of the RTEL1 gene on chromosome 20q13.33.

Associated genes (1):
- rtel1 (regulator of telomere elongation helicase 1): implicated via orthology, IEA based on RTEL1 (Hsa)

Identifier: DOID:0070022
Synonyms: DKCB5
Parent terms: is a Autosomal Recessive Dyskeratosis Congenita
